Disease: Renal Aminoacidurias
Species: Rattus norvegicus
Database: Rat Genome Database disease ontology annotations
Description: A group of inherited kidney disorders characterized by the abnormally elevated levels of AMINO ACIDS in URINE. Genetic mutations of transport proteins result in the defective reabsorption of free amino acids at the PROXIMAL RENAL TUBULES. Renal aminoaciduria are classified by the specific amino acid or acids involved.
Identifier: DOID:9002207
Synonyms: AMINOACIDURIA; Renal Aminoaciduria
Parent terms: is a renal tubular transport disease
Child terms with annotated genes: dicarboxylic aminoaciduria (1); GRACILE syndrome (1); Hartnup disease (1); cystinuria (6)
Evidence codes: ISO sequence orthology

Genes annotated directly (6):
- Clcn5 (Cl-/H+ antiporter 5): ISO from ClinVar PMID:22876375
- Gatm (glycine amidinotransferase): ISO from ClinVar PMID:25741868
- Cltrn (collectrin, amino acid transport regulator): ISO from ClinVar
- Pc (pyruvate carboxylase): ISO from ClinVar PMID:12112657
- Atp7a (ATPase copper transporting alpha): ISO from ClinVar PMID:18414213
- Kmt2b (lysine methyltransferase 2B): ISO from ClinVar PMID:25741868

Further genes annotated to more specific terms (9):
Prepl Camkmt Slc7a9 Slc6a19 Slc1a1 Bcs1l Ppm1b Cenpf Slc3a1
